Transcription factor: BARHL1 (BarH like homeobox 1)
Species: Homo sapiens
Database: ChEA3, ARCHS4 co-expression library
Content: the 300 genes whose expression follows the factor's most closely across public RNA-seq samples

Co-expressed genes (300):
CBLN1, PBX2P1, PRR35, CBLN3, SAPCD2P2, ZIC1, GABRD, GABRA6, ZNRF2P3, NRXN2, GRM4, CNTN2, MDGA1, CADM3, TMEM151B, FAM131B, NDRG4, RAB5CP1, PKD1, TPBG, PRRT2, SDK2, PPFIA4, CPLX2, CAMKK2,
REXO1L5P, SYT2, KCNC1, SLC8A2, TUBB4A, WARS2P1, CACNG7, NLGN2, RPS6P7, ABHD17AP6, NXPH3, COL4A6, GRIN2C, PHYHIP, KCNJ9, RBFOX3, CLSTN3, DLG4, ATP1A3, SRCIN1, STXBP1, BRSK1, IGLON5, CLIP3, STX1B,
DNM1, SNCB, SYNGR1, DAB2IP, IQSEC3, ZBTB18, SLC12A5, SAPCD2P1, KIF1A, TIAM1, BRSK2, MAPT, RIMS3, WSCD2, MAPRE3, GDI1, KIAA0513, MAPK8IP2, SCAMP5, CLSTN1, FAIM2, GABBR1, CEND1, GAS7, ADGRL1,
DIRAS2, MCF2L, ZIC4, CELF3, SV2A, RAB3A, APLP1, CDH22, CAMK2B, KNDC1, ADAM11, CRTC1, LHX9, GNAO1, FAT2, KCNC3, CPLX1, NPTX1, APC2, NYAP1, SNAP91, APBB1, CALM3, STMN3, SEPTIN3,
ENO2, SYN1, VN1R79P, B4GALNT4, KIF5A, MAPK8IP1, NR2F1, MTCL2, HPCAL4, SEZ6L2, LMTK3, ARHGEF25, WLS, TPPP, WNT3A, LRRC4B, KCNQ2, NDRG2, AGAP1, ACAP3, KIF3C, SEPTIN4, TP53TG3E, SH3GL2, TMEM59L,
KCNK9, PLPPR3, PTPRS, SPTBN2, MTCL1, WASF3, SYP, ATN1, MAPK8IP3, NCAM1, KLC2, PDZD4, SLC17A7, CSNK1E, CNTNAP1, CADM4, PRRC2B, NRN1, CA11, JPH3, MTURN, PACSIN1, RAB6B, NMNAT2, KCTD2,
RUNDC3A, SLC6A17, CNTFR, MTSS2, NFASC, SCN1B, SLC22A17, PRAC2, SCN2B, PPFIA3, MGAT3, NAPB, VAMP2, DOC2B, SSBP3, CALN1, DNAJB2, CADPS2, ADAM22, BSN, YWHAG, SPTAN1, JPH4, PPP2R5B, ZBTB4,
RPH3A, SCRN1, SULT4A1, B3GAT1, GRIK5, PCDH8P1, NCS1, UNC5A, GRIN1, SRRM3, PCBP4, CRB2, ATP1B2, DUSP8, SAMD14, KCNA2, SREBF2, PIP5K1C, FAM171A2, SKI, THRA, REEP2, PRDM12, TEF, PSD3,
DYNLL2, COL4A5, ELAVL3, SHANK1, PPP2R2C, ATP2B3, RIMS4, HAPLN4, TSPAN9, SPTBN4, CACNA1G, ABCA2, SPOCK2, LLGL1, EPB41L1, TUBB2B, GPR158, ATP2B2, PRKAR1B, DIRAS1, LGI3, GALNT9, CBX7, NYNRIN, SNAP25,
NCDN, LMTK1, TAGLN3, TTBK1, SYNGAP1, NSG2, CLVS2, PIANP, MAP6, BARHL2, SHANK3, RASGRF1, KIF1B, DCTN1, ARVCF, EBF1, CLCN4, DNAJC6, KCNT1, CERK, VANGL2, ATP9A, ATP6V1G2, CELSR3, L1CAM,
SORCS2, CORO2B, RBFOX1, RGS11, CDK5R1, SYT11, PRR36, IGFBPL1, PRKCZ, SYN2, FAM219A, NISCH, DPYSL5, KIF5C, PPP3R1, MEGF8, SV2B, GNB1, PAQR6, FAM168A, CLIP2, CTNND2, PREPL, KCNJ12, EPHA7,
GPR162, NAP1L2, TUBB3, TSPAN18, TAFA5, APBA2, ADCY1, SLC6A7, KCNA1, PNMA8B, RNF112, KIFC2, MAP1A, MBP, PLEKHA6, RTN1, AGAP2, GALNT17, ZNF521, RCOR2, PNMA8A, PALM, SBK1, PACS2, NDFIP1
